increased coping response
Mus musculus, Mouse Genome Informatics, Mammalian Phenotype annotations of single-gene genotypes

enhanced ability to respond productively to a stressful situation

Identifier: MP:0003063
Parent terms: is a abnormal coping response; is a decreased depression-related behavior

Genes whose perturbation gives this phenotype (36):
- Wfs1 (wolframin ER transmembrane glycoprotein): Wfs1<tm1Yoka>/Wfs1<tm1Yoka> PMID:18343518
- Pcdh17 (protocadherin 17): Pcdh17<tm1.1Sia>/Pcdh17<tm1.1Sia> PMID:23684785
- Phf8 (PHD finger protein 8): Phf8<tm1.1Hoch>/Y PMID:28485378
- St3gal4 (ST3 beta-galactoside alpha-2,3-sialyltransferase 4): St3gal4<tm1.1Bsi>/St3gal4<tm1.1Bsi> PMID:25066807
- Dgkh (diacylglycerol kinase, eta): Dgkh<tm1Skne>/Dgkh<tm1Skne> PMID:27167678
- Hdac4 (histone deacetylase 4): Hdac4<em1Hcu>/Hdac4<+> PMID:27884425
- Lrtm2 (leucine-rich repeats and transmembrane domains 2): Lrtm2<tm1.1Jaru>/Lrtm2<tm1.1Jaru> PMID:35615067
- Grin2b (glutamate receptor, ionotropic, NMDA2B (epsilon 2)): Grin2b<em1Weya>/Grin2b<em1Weya> PMID:34433031
- Gnpat (glyceronephosphate O-acyltransferase): Gnpat<tm1Just>/Gnpat<tm1Just> PMID:31412538
- Uchl1 (ubiquitin carboxy-terminal hydrolase L1): Uchl1<tm1Dgen>/Uchl1<tm1Dgen>
- P2rx7 (purinergic receptor P2X, ligand-gated ion channel, 7): P2rx7<tm1Lex>/P2rx7<tm1Lex> PMID:18996151
- Tafa2 (TAFA chemokine like family member 2): Tafa2<tm1Zgwg>/Tafa2<tm1Zgwg> PMID:30137205
- Cer1 (cerberus 1, DAN family BMP antagonist): Cer1<tm1Dgen>/Cer1<tm1Dgen>
- Htr2c (5-hydroxytryptamine (serotonin) receptor 2C): Htr2c<tm1Arte>/Y PMID:25257581
- Gad2 (glutamic acid decarboxylase 2): Gad2<tm1Oba>/Gad2<tm1Oba> PMID:10814732
- Garem2 (GRB2 associated regulator of MAPK1 subtype 2): Garem2<tm1.2Hkon>/Garem2<tm1.2Hkon> PMID:31718706
- Arhgef10 (Rho guanine nucleotide exchange factor 10): Arhgef10<tm1.1Ssfg>/Arhgef10<tm1.1Ssfg> PMID:29456827
- Lmtk3 (lemur tyrosine kinase 3): Lmtk3<tm1Tya>/Lmtk3<tm1Tya> PMID:24760852
- Zfp521 (zinc finger protein 521): Zfp521<tm1Nohk>/Zfp521<tm1Nohk> PMID:24676388
- Slc12a6 (solute carrier family 12, member 6): Slc12a6<Gt(OST458419)Lex>/Slc12a6<Gt(OST458419)Lex>
- Ppp1r9b (protein phosphatase 1, regulatory subunit 9B): Ppp1r9b<tm1.1(KOMP)Vlcg>/Ppp1r9b<tm1.1(KOMP)Vlcg>
- Chst3 (carbohydrate sulfotransferase 3): Chst3<tm1Dgen>/Chst3<tm1Dgen>
- Adgrb2 (adhesion G protein-coupled receptor B2): Adgrb2<tm1Dgen>/Adgrb2<tm1Dgen>
- Rnf180 (ring finger protein 180): Rnf180<tm1.1Jaru>/Rnf180<tm1.1Jaru> PMID:23926250
- Tac1 (tachykinin 1): Tac1<tm1Pig>/Tac1<tm1Pig> PMID:12427862
- Zzef1 (zinc finger, ZZ-type with EF hand domain 1): Zzef1<tm2.1(KOMP)Vlcg>/Zzef1<tm2.1(KOMP)Vlcg>
- Ncald (neurocalcin delta): Ncald<tm1.1(KOMP)Vlcg>/Ncald<tm1.1(KOMP)Vlcg>
- Slitrk2 (SLIT and NTRK-like family, member 2): Slitrk2<tm1.1Jaru>/Slitrk2<tm1.1Jaru> PMID:35789858
- Dntt (deoxynucleotidyltransferase, terminal): Dntt<tm2b(KOMP)Wtsi>/Dntt<tm2b(KOMP)Wtsi>
- Pde1b (phosphodiesterase 1B, Ca2+-calmodulin dependent): Pde1b<tm1Dgen>/Pde1b<tm1Dgen>
- Pitx3 (paired-like homeodomain transcription factor 3): Pitx3<tm1.1(KOMP)Vlcg>/Pitx3<tm1.1(KOMP)Vlcg>
- Adra2c (adrenergic receptor, alpha 2c): Adra2c<tm1Gsb>/Adra2c<tm1Gsb> PMID:10523817
- Nos1 (nitric oxide synthase 1, neuronal): Nos1<tm1Plh>/Nos1<tm1Plh> PMID:15158692
- Fgf13 (fibroblast growth factor 13): Fgf13<em1Xuzh>/Y PMID:34184986
- Oprm1 (opioid receptor, mu 1): Oprm1<tm1Kff>/Oprm1<tm1Kff> PMID:10835636
- Pianp (PILR alpha associated neural protein): Pianp<tm1d(KOMP)Wtsi>/Pianp<tm1d(KOMP)Wtsi> PMID:31511635
